Gene-disease associations from all sources, text mining included, DisGeNET
Organism: Homo sapiens

Back disorder: ACAD8, NOD2, IBD20
Bacterascites: SHBG, SELENBP1, CCHCR1, NOD2
Bacteremia caused by Gram-negative bacteria: AGER
Bacterial cholangitis: HAMP
Bacterial cystitis: NM
Bacterial diarrhoea: CD14, CRP, TNFRSF11B
Bacterial encephalitis: CSF2, LAMC2
Bacterial enteritis: HAMP
Bacterial oral infection: AGER, HMGB1, PIGR, JMJD1C
Bacterial otitis media: CD44, MATN1
Bacterial peritonitis: GJA1, CXCL8, CCL2, SLC15A3, MIR223
Bacterial prostatitis: TP53
Bacterial respiratory infection: IL7, IL17A, IL17C
Bacterial sinusitis: RNASE3, SFTPD
Bacterial upper respiratory infection: CRP
Bacterial ventriculitis: CSF2, LAMC2, CRP, FCGR1A
Bacteroides Infections: ETV5
Bakers' asthma: CRISPLD2, ADRB2, S100A8, S100A9, TLR4
Baller-Gerold syndrome: RECQL4, TWIST1, TNF
Balo's Concentric Sclerosis: POLG, AQP4, CISH, MOG, RASL12
Band Heterotopia of Brain: EML1
Bandemia: CRP
Bar-biting: IL6
Baraitser Brett Piesowicz syndrome: OCLN, USP18
Barbiturate withdrawal: KCNJ9
Bardet-Biedl syndrome 2 (disorder): BBS2, PLLP
Bardet-Biedl syndrome 3: ARL6, BBS2, MCHR1
Bardet-Biedl syndrome 4 (disorder): BBS4, MYO9A, OFD1, MYH14
Bare Lymphocyte Syndrome, Type II, Complementation Group A: CIITA
Bare Lymphocyte Syndrome, Type II, Complementation Group B: RFXANK
Bare Lymphocyte Syndrome, Type II, Complementation Group C: RFX5
Bare Lymphocyte Syndrome, Type II, Complementation Group D: RFXAP
Bare Lymphocyte Syndrome, Type II, Complementation Group E: RFX5
Barrett's esophagus without dysplasia: TP53, S100A2
Barretts esophagus with low grade dysplasia: PDIA3, HSPD1, PPA1, HSPA14
Bart's Hemoglobinopathy: HBA1, HBA2, HBG2, SCN2A, KRT90P
Bartonella Infections: CD34, BSND, ARL2BP, PPP1R14A
Bartter Syndrome, Type 3, with Hypocalciuria: CLCNKA, CLCNKB
Bartter syndrome, antenatal , type 2: KCNJ1
Bartter syndrome, antenatal type 1: SLC12A1, KCNJ1, MAGED2
